nephrogenic syndrome of inappropriate antidiuresis
Rattus norvegicus, Alliance of Genome Resources disease annotations

A renal tubular transport disease characterized by inappropriate antidiuretic hormone secretion resulting in inability to excrete a free water load, inappropriately concentrated urine, and undetectable or low plasma arginine vasopressin levels that has material basis in hemizygous gain-of-function mutation in the AVPR2 gene on chromosome Xq28.

Identifier: DOID:0112121
Synonyms: NSIAD
Parent terms: is a X-linked recessive disease; is a inappropriate ADH syndrome; is a renal tubular transport disease
Evidence codes: IEA electronic annotation

Associated genes (1):
- Avpr2 (arginine vasopressin receptor 2): implicated via orthology, IEA based on AVPR2 (Hsa)
